Disease: aortic aneurysm
Species: Caenorhabditis elegans
Database: Alliance of Genome Resources disease annotations
Description: An aortic disease that is characterized by an enlargement (dilation) of the aorta to greater than 1.5 times normal size.
Identifier: DOID:3627
Synonyms: Aortic Aneurysms; AORTIC DILATATION
Parent terms: is a aortic disease; is a Aneurysm
Child terms with annotated genes: Loeys-Dietz syndrome (4); thoracic aortic aneurysm (21); abdominal aortic aneurysm (38)
Evidence codes: IEA electronic annotation

Associated genes (4):
- srp-2 (Serpin domain-containing protein): implicated via orthology, IEA based on Serpine1 (Rno)
- hda-4 (Histone deacetylase 4): marker via orthology, IEA based on HDAC4 (Hsa)
- mua-3 (Transmembrane cell adhesion receptor mua-3): implicated via orthology, IEA based on FBN1 (Hsa)
- cua-1 (P-type Cu(+) transporter): implicated via orthology, IEA based on Atp7a (Mmu)

Further genes annotated to more specific terms (51):
cri-2 K07E3.4 timp-1 poml-3 nhr-208 F26E4.7 poml-4 gcp-2.2 sod-3 zmp-3 mthf-1 acn-1 zmp-6 sma-6 ahcy-1 folt-1 fln-1 anmt-3 svh-5 jnk-1 tyms-1 nhr-114 zmp-2 egl-4 act-5
pat-2 metr-1 mtrr-1 daf-4 sup-17 gap-2 nmy-2 ced-3 K03B8.6 adm-4 zmp-5 nmy-1 paf-2 sma-2 act-4 act-2 srp-8 sod-2 anmt-1 act-1 paf-1 daf-1 poml-2 mes-2 mec-6
gcp-2.1
